Phenotype: Elevated CSF neopterin level
Species: Homo sapiens
Database: Human Phenotype Ontology gene annotations
Description: Increased concentration of neopterin in the cerebrospinal fluid (CSF).
Identifier: HP:0040204
Parent terms: is a Abnormal CSF neopterin concentration

Genes with this phenotype in their diseases (2):
- PNPT1 (polyribonucleotide nucleotidyltransferase 1): Combined oxidative phosphorylation defect type 13 (ORPHA:319514, occasional)
- STAT2 (signal transducer and activator of transcription 2): primary immunodeficiency with post-measles-mumps-rubella vaccine viral infection (OMIM:616636, 2/2)
